NUDT3
Homo sapiens, miEAA, NPInter mature

microRNAs (3):
hsa-miR-16-1-3p, hsa-miR-223-3p, hsa-miR-766-3p
